# Megalencephaly-polymicrogyria-postaxial polydactyly-hydrocephalus syndrome

Organism: Homo sapiens
Source: Orphanet rare diseases and associated genes

A rare syndrome with a central nervous system malformation as a major feature characterized by macrocephaly, megalencephaly, bilateral perisylvian polymicrogyria, variable degrees of ventriculomegaly/hydrocephalus, developmental delay and intellectual disability, oromotor dysfunction, hypotonia, seizures, and dysmorphic facial features (such as frontal bossing, low-set ears, a flat nasal bridge, and high-arched palate). Postaxial polydactyly of one or more extremities is also common.

Associated genes (3):
- PIK3R2 (phosphoinositide-3-kinase regulatory subunit 2): disease-causing germline mutation(s), PMID:22729224 | disease-causing somatic mutation(s), PMID:26520804
- CCND2 (cyclin D2): disease-causing germline mutation(s) (gain of function), PMID:24705253
- AKT3 (AKT serine/threonine kinase 3): disease-causing germline mutation(s), PMID:22729224

Identifier: ORPHA:83473
Parent terms: is a Syndrome with corpus callosum agenesis/dysgenesis as a major feature; is a Multiple congenital anomalies/dysmorphic syndrome-intellectual disability; is a Genetic syndrome with corpus callosum agenesis/dysgenesis as a major feature; is a Genetic multiple congenital anomalies/dysmorphic syndrome-intellectual disability
